Rh deficiency syndrome
Danio rerio, Alliance of Genome Resources disease annotations

A hemolytic anemia that is characterized by deficiency of Rh antigens, has material basis in homozygous or compound heterozygous mutation in the RHAG gene on chromosome 6p12.

Identifier: DOID:0050641
Synonyms: RH-mod syndrome; RHN; Rh-null disease; RH-NULL HEMOLYTIC ANEMIA, REGULATOR TYPE; Rh-null, regulator type; Rh-null syndrome
Parent terms: is a syndrome; is a hemolytic anemia
Evidence codes: IEA electronic annotation

Associated genes (1):
- rhag (Rh associated glycoprotein): implicated via orthology, IEA based on RHAG (Hsa)
